Organism: Homo sapiens
Source: CellMarker 2.0
Tissue: Undefined
Condition: Basal cell carcinoma

Marker genes (2):
- CSF1R (colony stimulating factor 1 receptor): experiment (PMID 31359002, 33868792)
- FCGR2A (Fc gamma receptor IIa): experiment (PMID 31359002, 33868792)

Cell type: Macrophage, Undefined, Basal cell carcinoma
Cell Ontology: CL:0000235
Papers: Clonal replacement of tumor-specific T cells following PD-1 blockade. Nature medicine 2019 (PMID 31359002) | Investigating Mechanisms of Response or Resistance to Immune Checkpoint Inhibitors by Analyzing Cell-Cell Communications in Tumors Before and After Programmed Cell Death-1 (PD-1) Targeted Therapy: An Integrative Analysis Using Single-cell RNA and Bulk-RNA Sequencing Data. Oncoimmunology 2021 (PMID 33868792)
